TG(20:2n6/20:3n6/22:5(4Z,7Z,10Z,13Z,16Z))
Homo sapiens, Harmonizome dataset HMDB Metabolites of Enzymes

Link: http://www.hmdb.ca/metabolites/HMDB53503
Set type: metabolite
Association: protein-metabolite associations by manual literature curation
Measurement: association by literature curation

Genes (34):
- DGAT1 (diacylglycerol O-acyltransferase 1)
- CPT2 (carnitine palmitoyltransferase 2)
- MGLL (monoglyceride lipase)
- CD36 (CD36 molecule (CD36 blood group))
- MTTP (microsomal triglyceride transfer protein)
- PNLIP (pancreatic lipase)
- MOGAT3 (monoacylglycerol O-acyltransferase 3)
- DGAT2 (diacylglycerol O-acyltransferase 2)
- PNLIPRP1 (pancreatic lipase related protein 1)
- MOGAT2 (monoacylglycerol O-acyltransferase 2)
- LIPC (lipase C, hepatic type)
- PLB1 (phospholipase B1)
- LIPE (lipase E, hormone sensitive type)
- P4HB (prolyl 4-hydroxylase subunit beta)
- LIPF (lipase F, gastric type)
- LIPG (lipase G, endothelial type)
- PNPLA3 (patatin like domain 3, 1-acylglycerol-3-phosphate O-acyltransferase)
- APOE (apolipoprotein E)
- APOA5 (apolipoprotein A5)
- CES1 (carboxylesterase 1)
- LIPA (lipase A, lysosomal acid type)
- CPT1B (carnitine palmitoyltransferase 1B)
- CPT1A (carnitine palmitoyltransferase 1A)
- PNPLA4 (patatin like domain 4, phospholipase and triacylglycerol lipase)
- CEL (carboxyl ester lipase)
- APOC3 (apolipoprotein C3)
- APOA1 (apolipoprotein A1)
- LPL (lipoprotein lipase)
- PNLIPRP2 (pancreatic lipase related protein 2 (gene/pseudogene))
- MOGAT1 (monoacylglycerol O-acyltransferase 1)
- APOB (apolipoprotein B)
- SLC27A1 (solute carrier family 27 member 1)
- CETP (cholesteryl ester transfer protein)
- APOA4 (apolipoprotein A4)
